Organism: Homo sapiens
Source: miEAA, miRPathDB GO Biological process mature

microRNAs (46):
hsa-let-7b-5p, hsa-miR-1-3p, hsa-miR-125a-5p, hsa-miR-125b-5p, hsa-miR-126-3p, hsa-miR-144-3p, hsa-miR-149-5p, hsa-miR-155-5p, hsa-miR-15a-5p, hsa-miR-15b-5p, hsa-miR-16-5p, hsa-miR-182-5p, hsa-miR-193b-3p, hsa-miR-195-5p, hsa-miR-200a-3p, hsa-miR-200c-5p, hsa-miR-221-3p, hsa-miR-222-3p, hsa-miR-23a-3p, hsa-miR-26a-5p, hsa-miR-27a-3p, hsa-miR-30a-5p, hsa-miR-323a-3p, hsa-miR-324-3p, hsa-miR-324-5p,
hsa-miR-331-3p, hsa-miR-376a-2-5p, hsa-miR-378a-3p, hsa-miR-423-3p, hsa-miR-4428, hsa-miR-451a, hsa-miR-484, hsa-miR-494-3p, hsa-miR-497-5p, hsa-miR-550a-3p, hsa-miR-5681a, hsa-miR-615-3p, hsa-miR-618, hsa-miR-668-3p, hsa-miR-6826-5p, hsa-miR-6833-5p, hsa-miR-708-5p, hsa-miR-877-3p, hsa-miR-92a-3p, hsa-miR-92b-3p, hsa-miR-96-5p

microRNA set: nuclear transport
